microRNA set: GGCUUGG
Species: Arabidopsis thaliana
Database: miEAA, miRBase Seed family mature

microRNAs (1):
- ath-miR778
